Listeria infection
Homo sapiens, Enrichr library Rare Diseases AutoRIF Gene Lists

Set type: genes associated with a disease
Resource: https://amp.pharm.mssm.edu/geneshot/

Genes (114):
- NOD1 (nucleotide binding oligomerization domain containing 1)
- THY1 (Thy-1 cell surface antigen)
- CD5 (CD5 molecule)
- CD69 (CD69 molecule)
- NOS2 (nitric oxide synthase 2)
- CCL5 (C-C motif chemokine ligand 5)
- MTOR (mechanistic target of rapamycin kinase)
- EPCAM (epithelial cell adhesion molecule)
- CCS (copper chaperone for superoxide dismutase)
- CCL4 (C-C motif chemokine ligand 4)
- NLRC4 (NLR family CARD domain containing 4)
- TGFB1 (transforming growth factor beta 1)
- TG (thyroglobulin)
- MAL (mal, T cell differentiation protein (MAL blood group))
- NLRP3 (NLR family pyrin domain containing 3)
- IRAK2 (interleukin 1 receptor associated kinase 2)
- PYCARD (PYD and CARD domain containing)
- CD4 (CD4 molecule)
- HGF (hepatocyte growth factor)
- STAT4 (signal transducer and activator of transcription 4)
- RIPK2 (receptor interacting serine/threonine kinase 2)
- CXCR3 (C-X-C motif chemokine receptor 3)
- GZMB (granzyme B)
- ICAM1 (intercellular adhesion molecule 1)
- TANK (TRAF family member associated NFKB activator)
- IL10 (interleukin 10)
- IL15 (interleukin 15)
- LTA (lymphotoxin alpha)
- TLR9 (toll like receptor 9)
- CCL2 (C-C motif chemokine ligand 2)
- IL17C (interleukin 17C)
- FAS (Fas cell surface death receptor)
- CCL3 (C-C motif chemokine ligand 3)
- RHO (rhodopsin)
- MARS1 (methionyl-tRNA synthetase 1)
- IRF7 (interferon regulatory factor 7)
- IFNAR1 (interferon alpha and beta receptor subunit 1)
- ACR (acrosin)
- SRC (SRC proto-oncogene, non-receptor tyrosine kinase)
- MIP (major intrinsic protein of lens fiber)
- STAT3 (signal transducer and activator of transcription 3)
- PTS (6-pyruvoyltetrahydropterin synthase)
- CD80 (CD80 molecule)
- CASP1 (caspase 1)
- MARCO (macrophage receptor with collagenous structure)
- CD1D (CD1d molecule)
- CD86 (CD86 molecule)
- TBK1 (TANK binding kinase 1)
- C5 (complement C5)
- C3 (complement C3)
- REL (REL proto-oncogene, NF-kB subunit)
- STS (steroid sulfatase)
- TNF (tumor necrosis factor)
- MPG (N-methylpurine DNA glycosylase)
- CASP3 (caspase 3)
- IRF1 (interferon regulatory factor 1)
- IFNG (interferon gamma)
- SOCS1 (suppressor of cytokine signaling 1)
- SQSTM1 (sequestosome 1)
- TLR7 (toll like receptor 7)
- CRP (C-reactive protein)
- IRF3 (interferon regulatory factor 3)
- MPL (MPL proto-oncogene, thrombopoietin receptor)
- CD40 (CD40 molecule)
- VASP (vasodilator stimulated phosphoprotein)
- MYD88 (MYD88 innate immune signal transduction adaptor)
- BAD (BCL2 associated agonist of cell death)
- CD44 (CD44 molecule (IN blood group))
- INVS (inversin)
- CD28 (CD28 molecule)
- LIPI (lipase I)
- AIM2 (absent in melanoma 2)
- PAM (peptidylglycine alpha-amidating monooxygenase)
- C2 (complement C2)
- APCS (amyloid P component, serum)
- CXCL2 (C-X-C motif chemokine ligand 2)
- FLT3 (fms related receptor tyrosine kinase 3)
- RAG2 (recombination activating 2)
- TBX21 (T-box transcription factor 21)
- CCR7 (C-C motif chemokine receptor 7)
- NOD2 (nucleotide binding oligomerization domain containing 2)
- MLN (motilin)
- TLR4 (toll like receptor 4)
- IL18 (interleukin 18)
- MAK (male germ cell associated kinase)
- KIT (KIT proto-oncogene, receptor tyrosine kinase)
- VIP (vasoactive intestinal peptide)
- CD27 (CD27 molecule)
- MIF (macrophage migration inhibitory factor)
- PTK2 (protein tyrosine kinase 2)
- FOXP3 (forkhead box P3)
- ARC (activity regulated cytoskeleton associated protein)
- CD14 (CD14 molecule)
- APC (APC regulator of Wnt signaling pathway)
- CA2 (carbonic anhydrase 2)
- RELA (RELA proto-oncogene, NF-kB subunit)
- TAT (tyrosine aminotransferase)
- CYBB (cytochrome b-245 beta chain)
- CCR2 (C-C motif chemokine receptor 2)
- SRI (sorcin)
- POLE (DNA polymerase epsilon, catalytic subunit)
- KLRK1 (killer cell lectin like receptor K1)
- TNFSF10 (TNF superfamily member 10)
- KY (kyphoscoliosis peptidase)
- STAT1 (signal transducer and activator of transcription 1)
- MAF (MAF bZIP transcription factor)
- MALL (mal, T cell differentiation protein like)
- KLRG1 (killer cell lectin like receptor G1)
- IL6 (interleukin 6)
- BOLL (boule RNA binding protein)
- TLR2 (toll like receptor 2)
- RAC1 (Rac family small GTPase 1)
- ATG5 (autophagy related 5)
- CSF3R (colony stimulating factor 3 receptor)
